# cellular response to purine-containing compound

Organism: Canis lupus familiaris
Source: Gene Ontology annotations
Aspect: biological process
Evidence codes: IEA electronic annotation

Any process that results in a change in state or activity of a cell (in terms of movement, secretion, enzyme production, gene expression, etc.) as a result of a purine-containing compound stimulus.

Genes annotated directly (2):
- P2RY1 (purinergic receptor P2Y1): involved in, IEA
- P2RY6 (pyrimidinergic receptor P2Y6): involved in, IEA

Further genes annotated to more specific terms (3):
- RYR1 (ryanodine receptor 1)
- RYR2 (ryanodine receptor 2)
- CASQ2 (calsequestrin 2)

Identifier: GO:0071415
Parent terms: is a response to purine-containing compound
Child terms with annotated genes: cellular response to caffeine (3)
